Organism: Homo sapiens
Source: Enrichr library BioPlex 2017
Set type: proteins that physically interact with the named protein or belong to its complex
Resource: http://bioplex.hms.harvard.edu/

Genes (41):
LUC7L2 ELL TAF1D TAF1B PIP4K2B PIP4K2A CABIN1 RSBN1L PLCD3 NOS1AP SFSWAP FGFRL1 AFF4 ELL3 ELL2 SPOUT1 RSBN1 EAF2 RPL26L1 CAMKV PINX1 AFF1 CPSF4 NFKBIL1 ICE1
EPB41L4B LUC7L GTF2F1 EPB41L5 MLLT3 TAF1C KLHDC3 FGGY USPL1 TC2N PIP4K2C ICE2 MLLT1 RBMX2 TAF1A TOP1

Gene list: EAF1
